GO term: epithelial cilium movement involved in extracellular fluid movement
Species: Bos taurus
Database: Gene Ontology annotations
Description: The directed, self-propelled movement of cilia of epithelial cells. Depending on the type of cell, there may be one or many cilia per cell. This movement is usually coordinated between many epithelial cells, and serves to move extracellular fluid.
Identifier: GO:0003351
Parent terms: is a cilium movement; is a extracellular transport; is a microtubule-based transport
Child terms with annotated genes: epithelial cilium movement involved in determination of left/right asymmetry (4); cerebrospinal fluid circulation (2); mucociliary clearance (1)
Aspect: biological process
Evidence codes: IBA biological aspect of ancestor; IEA electronic annotation; ISS sequence or structural similarity

Genes annotated directly (6):
- ADCY10 (adenylate cyclase 10): involved in, IEA
- CCDC40 (coiled-coil domain 40 molecular ruler complex subunit): involved in, IEA
- DNAAF11 (dynein axonemal assembly factor 11): acts upstream of or within, ISS
- DNAAF19 (dynein axonemal assembly factor 19): involved in, IBA
- DNAAF2 (dynein axonemal assembly factor 2): involved in, IBA
- SPAG17 (sperm associated antigen 17): involved in, IBA

Further genes annotated to more specific terms (3):
CCDC39, ODAD4, AQP4
